Phenotype: Increased neuronal autofluorescent lipopigment
Species: Homo sapiens
Database: Human Phenotype Ontology gene annotations
Description: Lipofuscin, a generic term applied to autofluorescent lipopigment, is a mixture of protein and lipid that accumulates in most aging cells, particularly those involved in high lipid turnover (e.g., the adrenal medulla) or phagocytosis of other cell types (e g., the retinal pigment epithelium or RPE; macrophage). This term pertains if there is an increase in the neuronal accumulation of lipofuscin (also known as autofluorescent lipoprotein) more than expected for the age of the patient.
Identifier: HP:0002074
Parent terms: is a Increased cerebral lipofuscin

Genes with this phenotype in their diseases (8):
- CLN5 (CLN5 lysosomal BMP synthase): neuronal ceroid lipofuscinosis 5 (OMIM:256731)
- CLN3 (CLN3 lysosomal/endosomal transmembrane protein, battenin): neuronal ceroid lipofuscinosis 3 (OMIM:204200)
- PPT1 (palmitoyl-protein thioesterase 1): neuronal ceroid lipofuscinosis 1 (OMIM:256730)
- CTSD (cathepsin D): neuronal ceroid lipofuscinosis 10 (OMIM:610127)
- DNAJC5 (DnaJ heat shock protein family (Hsp40) member C5): ceroid lipofuscinosis, neuronal, 4 (Kufs type) (OMIM:162350)
- TPP1 (tripeptidyl peptidase 1): neuronal ceroid lipofuscinosis 2 (OMIM:204500)
- CLN6 (CLN6 transmembrane ER protein): ceroid lipofuscinosis, neuronal, 6B (Kufs type) (OMIM:204300); ceroid lipofuscinosis, neuronal, 6A (OMIM:601780)
- CLN8 (CLN8 transmembrane ER and ERGIC protein): neuronal ceroid lipofuscinosis 8 (OMIM:600143); neuronal ceroid lipofuscinosis 8 northern epilepsy variant (OMIM:610003)
